Organism: Homo sapiens
Source: ChEA3 tissue library, urinary
Content: genes co-expressed with the factor in samples of this tissue

Co-expressed genes (300):
ZNF841, ZNF350, AC091069.1, ZNF175, ZNF615, ZNF528, RP11-108M11.3, RP11-410C4.2, RP11-255H23.5, CYP4A44P, ZNF626, RPS27P1, CYP4Z2P, RP11-927P21.5, RP11-550A18.1, RP11-269G24.8, BCAS1, HECTD2, ZNF91, ZNF33BP1, AL022344.2, RP11-618K16.4, RP11-512G4.1, MUC2, RP11-269G24.7,
FRY, DUTP4, AC098592.7, DDX18P6, RPL9P30, RP11-255H23.2, RP11-1070B7.1, GCNT4, RP11-420A21.1, FRG1KP, ZNF613, RP11-143H17.1, CRIPTOP5, ZNF577, RP11-493E3.1, AC009310.1, MTND5P26, DDX3P1, RP11-995C19.2, ZDHHC20, MTATP6P19, DGKH, MTCYBP3, RP11-829H16.5, RP11-351O1.3,
TFF1, SLCO6A1, AC005154.8, DPRXP4, KRR1P1, AC074141.3, ZNF836, RP11-798G7.4, SLITRK6, CTD-2542C24.3, CYP4Z1, ZNF321P, ISCA1P2, CAPN9, UBE2V1P1, INPP4B, MTCYBP32, MTND5P32, SORL1, RP11-162O14.1, RP11-162O14.2, DDX3P2, RP11-162G10.1, RP13-104F24.1, BNIP3P24,
ZNF616, ZNF662, OMG, RP3-431C21.1, MTCO3P19, ARSDP1, CACNA1D, SLC20A1, FAM204CP, CTD-2331H12.5, PPFIBP2, AC091492.2, ZNF708, BNIP3P25, RP11-539G18.1, ZNF846, GSTM1, ZNF33B, ZNF614, NPAS2, MTCYBP23, ATP6V0E1P1, RP11-5N19.3, ZNF561, ZMYM2,
BTBD16, ZNF320, RP1-95L4.2, RP11-44F21.4, RP5-1049G16.4, UBE2FP2, BNIP3P8, ZNF257, TMC7, DDI2, ARL14, FSIP2, BRWD1P3, NPEPPS, RP1-27C22.1, MTND2P2, ZNF440, LCOR, KRTAP5-9, VN1R78P, PPP1R11P2, REL, ARFGEF3, FSBP, ZNF254,
ABRA, RP11-925D8.3, NF1, RP11-115C21.4, UNGP3, TMEM154, RP11-108A14.2, DENND2D, ZNF33A, RP11-30L15.4, CTD-2331H12.8, AC004980.10, OFD1P4Y, ADGRG6, AC013410.1, KB-1562D12.3, C2orf66, SPDYE16, ZNF439, ARHGAP32, RP11-16O13.1, MTND4P10, ACTR3C, CMYA5, AGO4,
SLC68A2P, ZNF107, RP11-332O19.2, IL20RA, ERN2, RNF128, RP11-474D14.2, CAB39L, TBX3, GTF2IP5, KLF5, TMEM181, ACER2, ACOXL, TPM3P9, ZNF253, SGPL1, KARS1P1, HNRNPRP1, DDX18P5, OR7A19P, ZNF737, ZNF610, TRIM13, CENPUP2,
RPS12P26, PSD4, SPDYE10, CTD-2537L20.1, ZNF552, AC002429.4, SDR42E1, RP11-665C16.1, SMG1, NIPAL2, ZNF600, BNIP3P16, HMGN1P16, APOL4, CCNG2, RP11-274B21.1, COX5BP3, ZNF630, RASSF6, ZNF292, KRTAP5-7, CCSER1, POF1B, CYP19A1, SPINK1,
FHAD1, COX6CP14, RP11-75A9.3, ZNF562, IRAG2, CDY22P, USP9YP19, RP11-11M20.2, FER1L4, SNX14, ST3GAL5, PGAP1, SH3TC2, ATP8B1, SPG11, SOS1, ATP2C2, BNIP3P40, ZNF808, NDUFS5P1, THEMIS3P, RP13-619I2.2, CYP4F22, ZNF486, CRTAC1,
ZNF493, DLEU1, EEF1DP3, BAZ2B, FAT1, C6orf163, ZNF649, RP11-184J23.2, RP11-393I2.2, OR1J2, PCNAP1, NPIPB9, SLC23A2, MTND4P32, RP11-330L19.2, DDX18P1, ACP6, HSD17B2, AC124914.3, TC2N, RGS17, GSTM2, LNX2, AP000350.6, ENTPD3,
AP000769.1, PPP1R3C, SERINC5, SPDYE3, ZNF823, BNIP3P39, SIDT1, IPO5P1, BMP2KL, CROT, AAK1, ZNF680, VSIG2, IKZF2, ZNF726, MAK, AC097499.2, POU5F2, CYP3A5, ZNF83, MR1, MTND1P32, PDE10A, CTD-2540L5.9, SLC38A2,
PSD3, SH2D4A, ZNF75BP, TRERF1, RP11-288C17.3, SPDYE8, TRAK1, VPS13C, RP11-507K12.1, RP1-37M3.8, ZSCAN5DP, CTC-493P15.2, HPGD, USP34, CYB5R2, BHLHE41, PHB1P6, SLC10A1, AC007000.10, ARL4AP1, KLHL31, SIRAL2, ZNF799, ENTHD1, PLEKHM1P1

Transcription factor: ZNF432 (zinc finger protein 432)
